# MSaappppp

Organism: Caenorhabditis elegans
Source: Alliance of Genome Resources curated wild-type expression

Embryonic cell of pedigree MSaappppp.

Genes expressed here (3):
- egl-18 (Putative transcription factor egl-18): (Nematoda Life Stage, in situ reporter) PMID:11532911
- elt-6 (Transcription factor elt-6): (Nematoda Life Stage, in situ reporter) PMID:11532911
- hlh-1 (Myoblast determination protein 1 homolog): (Nematoda Life Stage, immunohistochemistry) PMID:2175254

Identifier: WBbt:0006397
Parent terms: is a body wall muscle cell from MS lineage; is a embryonic cell; is a VML muscle
